Gene list: Hyperoxaluria
Species: Homo sapiens
Database: Enrichr library DisGeNET
Set type: genes associated with a disease
Resource: https://www.disgenet.org

Genes (15):
AGXT, CCL2, CCL5, GRHPR, HAO1, HAO2, HAVCR1, HOGA1, IL6, NFKB1, PEX1, SAT1, SLC26A1, SLC26A6, SLC38A1
